Organism: Xenopus tropicalis
Source: Xenbase phenotype annotations

Genes whose perturbation gives this phenotype (1):
- hoxc13 (homeobox C13): CRISPR PMID:38499530

Phenotype: absent claw of hindlimb digit 2
Absence of claw of hindlimb digit 2.
Identifier: XPO:0125734
Synonyms: missing claw of hindlimb digit 2
